# positive regulation of dermatome development

Organism: Bos taurus
Source: Gene Ontology annotations
Aspect: biological process
Evidence codes: IEA electronic annotation

Any process that increases the rate, frequency, or extent of the progression of the dermatome over time, from its initial formation to the mature structure. The dermatome is the portion of a somite that will form skin.

Genes annotated directly (2):
- WNT1 (Wnt family member 1): involved in, IEA
- WNT4 (Wnt family member 4): involved in, IEA

Identifier: GO:0061184
Parent terms: is a positive regulation of embryonic development; is a regulation of dermatome development
Regulates: positively regulates dermatome development
